Organism: Homo sapiens
Source: Enrichr library Enrichr Users Contributed Lists 2020
Set type: gene lists contributed by users
Resource: https://maayanlab.cloud/Enrichr

Genes (58):
CD84, OR5AC1, TBK1, HBB, NDFIP1, GNL3, COX14, FUNDC2, C4B, C4A, CDC6, C1QC, SYNPO2, RTN4, WDR91, DAAM1, GC, SNX11, APOL2, MT-CO1, MFGE8, ITIH4, ITIH2, VTN, TPM4,
RHBDF1, CFAP100, APOH, NDEL1, SERPINC1, TRAP1, APOL1, KNG1, MTCL2, ANAPC16, APOB, C4B_2, CLU, FTL, CALD1, AZGP1, HBD, KMT5A, GALK2, IL6ST, TPM1, IER3IP1, SERPING1, LRG1, F2,
MRPL51, PPA2, NCEH1, HPX, BRD9, PDZD11, DNAJB6, NDUFAF6

Set: M12vsC12 overexpression
